Gene list: PMC2063509__F1
Species: Homo sapiens
Database: Harmonizome dataset PFOCR Pathway Figure Associations 2023
Description: AUTOPHAGY: HIGHLIGHTING A NOVEL PLAYER IN THE AUTOIMMUNITY SCENARIO (Pathway Figure Optical Character Recognition, )
Study: PMC2063509
Link: https://pfocr.wikipathways.org/figures/PMC2063509__F1.html
Set type: pathway

Genes (7):
- ATG13 (autophagy related 13)
- ATG3 (autophagy related 3)
- ATG7 (autophagy related 7)
- IGF1 (insulin like growth factor 1)
- IL4 (interleukin 4)
- MTOR (mechanistic target of rapamycin kinase)
- TNF (tumor necrosis factor)
